Organism: Homo sapiens
Source: Enrichr library DSigDB
Set type: genes related to a drug: targets, kinase assay hits, perturbation signatures and literature links
Resource: http://tanlab.ucdenver.edu/DSigDB/DSigDBv1.0/

Genes (11):
- CLU (clusterin)
- CYP1A2 (cytochrome P450 family 1 subfamily A member 2)
- CYP2C9 (cytochrome P450 family 2 subfamily C member 9)
- CYP2D6 (cytochrome P450 family 2 subfamily D member 6 (gene/pseudogene))
- GAL (galanin and GMAP prepropeptide)
- GAP43 (growth associated protein 43)
- GSTP1 (glutathione S-transferase pi 1)
- NCOA1 (nuclear receptor coactivator 1)
- NR1I3 (nuclear receptor subfamily 1 group I member 3)
- RET (ret proto-oncogene)
- TIMP1 (TIMP metallopeptidase inhibitor 1)

Gene set: meclizine CTD 00006252
